# cfa-miR-30b

Organism: Canis lupus familiaris
Source: miRDB v6.0
Method: targets predicted by MirTarget, scored from 50 to 100; a score above 80 is most likely real

Predicted targets, score 80 to 90 (184):
PRPF40A, EDEM3, ZMAT1, GABRB1, CELF3, GSKIP, MIMS2, AZIN1, GNAI2, SLC35A5, DNAJC13, UBE2I, ELL2, PHLDB2, EVA1C, PPP1R2, ATP6V0D1, PIGA, LARP4, GLDC, ATG5, PLAGL2, WDR82, SNX16, ZNF507,
DCUN1D3, RASD1, TMEM87A, WASHC4, SLC46A3, CCDC117, PRLR, PIWIL1, TEX55, TAOK1, HNRNPA2B1, ARID4A, SLC35D3, NAALADL2, DLGAP4, SAMD8, LPGAT1, GOLGA1, DBF4, LOC490346, ERG, CUL2, CEP41, FAM13C, VIP,
MTTP, CSNK1A1, SCN1A, TENT5A, TMEM170B, NFAT5, MBNL3, ZNF529, ZNF567, MAN1A2, PLPPR4, EIF3A, VAT1L, SRSF12, LPP, YPEL2, STK32B, TMEM121, ACTR1A, RNMT, DCTN4, ITFG1, VAT1, SLC38A7, CARF,
ZNF287, EPB41L3, MED28, ASCC3, TOGARAM1, LRP6, CAPZA1, ELOVL6, ZNF706, ELAVL4, SAMTOR, LOC106559928, NAP1L5, JDP2, STK17B, PPP1R1C, PPP4R4, P4HA3, PTPN2, CHIC1, SAMHD1, FAM237A, TASP1, BAHD1, DDIT4,
EDA, FRMD6, CERS5, RRAS2, RBFOX1, CALU, GCNT3, CCNT2, PANK3, PAPOLB, CLOCK, STAC, IDH1, OTULIN, RAB4B, STK35, INTS12, LOX, SAMD4A, ATOSA, ATAD5, LNPK, HACE1, GTF2H3, ICA1L,
SGCB, NEDD4, NHLH2, TRPS1, HIVEP1, STAG2, RUBCNL, PON2, HNRNPUL2, HIC2, GFPT2, XPR1, RRAD, RHEBL1, MTMR9, PAAF1, TIPIN, CNOT9, SACS, PTPDC1, SNX18, MACROH2A1, DYNLT3, JOSD1, MAB21L1,
ANO4, UNC5C, RAB38, FBXO42, ALG10, PGM3, PTGDR, DENND2A, SPMAP2, PHTF2, FBXO32, GRIN2A, GPATCH2L, NAGPA, SREK1IP1, ZBTB11, MIER2, ARL6IP5, RP1, NEFL, NKTR, RAPGEF2, TLL2, LARGE1, GRAMD2A,
NR4A2, TUT7, MLLT3, SIX4, ADAMTS6, FOXB1, ZFAND5, DGKE, SRSF10

Predicted targets, score 90 to 100 (130):
KDM3A, SPAST, CCDC43, COL13A1, NECAP1, MKRN3, LMBR1L, PPID, LMLN, TP53INP1, PDE7A, CAPN7, ANKHD1, EML4, SPART, UBE2V2, FAM91A1, B3GNT5, SHOC2, R3HDM1, FAM13A, SH3PXD2A, RARG, PTP4A1, LGI1,
PRDM1, DSC2, CCPG1, LOC480600, LOC608881, ERLIN1, ABCD2, GABRG1, SACK1F, BNC1, ZBTB39, PER2, ADAM19, EXTL2, STXBP5, ABL1, USP48, ZBTB41, PTPN4, KLF10, PGM1, YOD1, ZNRF1, RFX7, COQ3,
LMBR1, SCN2A, ADO, ZNF608, STX2, PPARGC1B, ZBTB18, BRWD3, OXR1, SH3RF1, MAP6, FBXO45, SEC23A, CPNE8, SGO2, P4HA2, DESI2, SH2B3, BRD1, SLC38A2, CHL1, DLGAP2, EPG5, GIGYF2, PPP3R1,
SEC24A, RAD23B, FAP, USP37, NCAM1, EED, FAM199X, TENT2, BDP1, CSNK1G1, LOC102152620, SEMA3A, RAPGEF4, KLHL28, OSBPL8, TBC1D15, PSD3, PIK3CD, JPH4, YTHDF3, CHD7, TWF1, STOX2, PIP4K2A, OTUD6B,
SUGCT, ANKRD17, PHACTR2, TAF4B, CCDC6, SRSF7, LRRK2, NAPG, CTH, LYN, XPO1, LOC480667, SEPTIN6, DLL4, MIER3, ZNF382, CAMK2D, TTLL7, PLEKHM3, WDR7, FNDC3A, NAA25, PICALM, PIP4K2B, SLC12A6,
LRRC8D, SEC22C, ANKRA2, SCARA5, LOC610206

Transcript models since retired from RefSeq, score 80 or more (548):
XM_014109030, XM_014110201, XM_003435650, XM_014113185, XM_014115550, XM_005619526, XM_005623743, XM_014111759, XM_005622059, XM_014121638, XM_845041, XM_014109250, XM_535503, XM_005620084, XM_014115564, XM_005636781, XM_014119896, XM_005629168, XM_014121426, XM_014119734, XM_014106498, XM_014109142, XM_005615770, XM_014110717, XM_005626139,
XM_545551, XM_014109378, XM_005617470, XM_005635857, XM_005638431, XM_005629216, XM_014118252, XM_005638434, XM_005619480, XM_014116148, XM_014111022, XM_014118128, XM_014109805, XM_014120449, XM_014119630, XM_014111340, XM_014119576, XM_014106793, XM_536680, XM_014119393, XM_014119145, XM_005627673, XM_005635182, XM_005623360, XM_005627009,
XM_005619502, XM_005630214, XM_014107428, XM_005626512, XM_005634340, XM_014115573, XM_014118142, XM_014106404, XM_005629217, XM_005623782, XM_846336, XM_014115487, XM_005638474, XM_014115501, XM_005639759, XM_005631000, XM_014115137, XM_005641706, XM_014112915, XM_005623774, XM_014110825, XM_014117783, XM_005634301, XM_014115552, XM_014113082,
XM_014121637, XM_005641019, XM_014118592, XM_003433287, XM_014106605, XM_014115457, XM_014119396, XM_014108913, XM_014107392, XM_849201, XM_014115676, XM_014110011, XM_014109314, XM_847930, XM_003639531, XM_005623794, XM_003432485, XM_005623675, XM_005631027, XM_014118015, XM_005628787, XM_859395, XM_014121675, XM_014106403, XM_003640173,
XM_005620508, XM_005635181, XM_014108662, XM_014109202, XM_536302, XM_014121631, XM_546269, XM_005629876, XM_005641781, XM_005637954, XM_005621403, XM_014115554, XM_014110707, XM_005626699, XM_005638243, XM_014114536, XM_548891, XM_005640935, XM_005630002, XM_014108547, XM_005625693, XM_846157, XM_014119628, XM_005630996, XM_005629957,
XM_014111596, XM_005640040, XM_536470, XM_005629425, XM_005619549, XM_014115503, XM_014118266, XM_005626557, XM_014110200, XM_005637955, XM_005625691, XM_014120006, XM_005622874, XM_014111013, XM_005636618, XM_005619496, XM_005639821, XM_845605, XM_014115551, XM_014115516, XM_014115520, XM_014115138, XM_014109589, XM_014115560, XM_005634649,
XM_005631952, XM_003431631, XM_005636944, XM_014110718, XM_014115488, XM_539446, XM_014119990, XM_014117560, XM_005623902, XM_014117276, XM_014118962, XM_014106901, XM_014115571, XM_014109497, XM_014115523, XM_014120447, XM_005635835, XM_005626526, XM_005640340, XM_005630004, XM_005640722, XM_014118126, XM_014110812, XM_014121365, XM_005619500,
XM_014115563, XM_860394, XM_014121673, XM_014114535, XM_014119544, XM_014115568, XM_014117780, XM_014121507, XM_843366, XM_014118014, XM_003432014, XM_014111124, XM_014121377, XM_014106867, XM_005627674, XM_014121636, XM_014106711, XM_014115029, XM_005615494, XM_005629218, XM_005620033, XM_005638432, XM_014110846, XM_014121362, XM_014115567,
XM_005624160, XM_014110199, XM_005640258, XM_014117564, XM_005617484, XM_014117117, XM_549199, XM_005621454, XM_005619494, XM_014118812, XM_014106525, XM_005617404, XM_014115557, XM_014120005, XM_005639934, XM_547055, XM_005638834, XM_014110719, XM_014118810, XM_005631906, XM_005622079, XM_014118979, XM_005620893, XM_014117640, XM_014114803,
XM_014109587, XM_014109588, XM_014110688, XM_003433555, XM_005638426, XM_014121632, XM_014121629, XM_014108422, XM_014118127, XM_014113186, XM_014110716, XM_005621557, XM_014111832, XM_005628601, XM_014115556, XM_005626462, XM_014117784, XM_014110030, XM_005640037, XM_005631949, XM_014117997, XM_005629173, XM_014118509, XM_005640038, XM_014108721,
XM_014113174, XM_014115666, XM_014109442, XM_005626698, XM_005638423, XM_014121634, XM_014115512, XM_014110708, XM_003639713, XM_005625694, XM_014110895, XM_005620768, XM_005615982, XM_014108673, XM_014115569, XM_014118910, XM_005619495, XM_542756, XM_014108724, XM_005619447, XM_014110709, XM_005623396, XM_014108544, XM_005641018, XM_014106710,
XM_543825, XM_005626654, XM_005622602, XM_540138, XM_014111179, XM_014120004, XM_547238, XM_014111018, XM_014119400, XM_536243, XM_014112817, XM_014109796, XM_014120448, XM_014114374, XM_014110369, XM_014115572, XM_844506, XM_003433927, XM_005619498, XM_005638835, XM_005638143, XM_850778, XM_014109582, XM_005628793, XM_005629180,
XM_014111010, XM_005623784, XM_014119395, XM_005625371, XM_005627008, XM_843419, XM_547086, XM_014113712, XM_005620083, XM_014121584, XM_014115139, XM_014112250, XM_005635008, XM_005637930, XM_005641707, XM_005615963, XM_005636853, XM_014120859, XM_545600, XM_014109795, XM_014115566, XM_005640259, XM_014110802, XM_005629169, XM_536364,
XM_544861, XM_014119394, XM_005639937, XM_014119694, XM_005621399, XM_014110204, XM_005617247, XM_005630310, XM_014119573, XM_005641708, XM_014110050, XM_005638833, XM_014118591, XM_014117392, XM_014108912, XM_014121508, XM_005620767, XM_005638142, XM_005618655, XM_005629215, XM_005640105, XM_014117561, XM_005639820, XM_014121564, XM_014121628,
XM_849877, XM_005632215, XM_014118960, XM_014121361, XM_014113242, XM_014109441, XM_014109529, XM_014107427, XM_014106537, XM_005623793, XM_005639913, XM_546764, XM_014108542, XM_014115561, XM_014109443, XM_014115522, XM_005626651, XM_005626558, XM_005632213, XM_014121630, XM_005639819, XM_014117686, XM_005623475, XM_014119693, XM_014120858,
XM_014110864, XM_005628591, XM_014119572, XM_014117069, XM_014120446, XM_014119810, XM_005628414, XM_005629387, XM_005620507, XM_848169, XM_005618875, XM_005619497, XM_005638430, XM_005628593, XM_014118180, XM_014106532, XM_014121639, XM_014110356, XM_005619320, XM_014111016, XM_005620032, XM_014117779, XM_014108545, XM_005640189, XM_014108546,
XM_014115555, XM_014121633, XM_005617488, XM_014110615, XM_535940, XM_005615498, XM_005640317, XM_014118122, XM_014121366, XM_014115140, XM_005628602, XM_005621404, XM_014111710, XM_014121360, XM_014114809, XM_531751, XM_005635021, XM_005631015, XM_005638864, XM_005629385, XM_014110894, XM_541002, XM_005638144, XM_014115511, XM_005634339,
XM_014110850, XM_014117708, XM_014117248, XM_014116074, XM_014108722, XM_005622295, XM_014110896, XM_014115562, XM_014110882, XM_014121672, XM_014121625, XM_005631954, XM_005621734, XM_014106530, XM_014117781, XM_005637071, XM_014109586, XM_003435112, XM_005639938, XM_014121635, XM_014114851, XM_014119616, XM_005637186, XM_014109444, XM_014109415,
XM_532221, XM_014120003, XM_844953, XM_014115513, XM_005619481, XM_014111023, XM_014121627, XM_005627676, XM_005623781, XM_005619493, XM_014119617, XM_014109484, XM_014113175, XM_014115558, XM_014110686, XM_014118809, XM_014115559, XM_014114003, XM_005621402, XM_014121992, XM_005619491, XM_005615729, XM_005621401, XM_848855, XM_014111123,
XM_014110816, XM_014119898, XM_844605, XM_014110713, XM_014117563, XM_005631761, XM_014118961, XM_014121624, XM_005639818, XM_547467, XM_014110797, XM_005619492, XM_005625690, XM_005629619, XM_014110689, XM_535424, XM_532635, XM_005637882, XM_005628594, XM_014111017, XM_545643, XM_005620034, XM_014117553, XM_005615771, XM_005641017,
XM_014108543, XM_014119631, XM_014115510, XM_014121640, XM_005617441, XM_005619075, XM_005631953, XM_532230, XM_014115514, XM_014117782, XM_014110897, XM_546085, XM_533554, XM_014106534, XM_859342, XM_014109308, XM_014121364, XM_014119397, XM_014120569, XM_005635858, XM_005636806, XM_005638250, XM_014106538, XM_005634653, XM_014114988,
XM_005630995, XM_014117277, XM_844815, XM_014106750, XM_005635925, XM_005618657, XM_005619503, XM_547497, XM_014110710, XM_014111168, XM_005625370, XM_005631951, XM_844167, XM_014121674, XM_005634919, XM_005627842, XM_005635927, XM_005623783, XM_014115570, XM_014117562, XM_014117566, XM_014115565, XM_005619241
